Organism: Canis lupus familiaris
Source: Gene Ontology annotations
Aspect: biological process
Evidence codes: IBA biological aspect of ancestor; IEA electronic annotation

Genes annotated directly (2):
- SLC6A6 (solute carrier family 6 member 6): involved in, IEA
- SLC6A14 (solute carrier family 6 member 14): involved in, IBA; IEA

GO term: beta-alanine transport
The directed movement of beta-alanine, 3-aminopropanoic acid, into, out of or within a cell, or between cells, by means of some agent such as a transporter or pore.
Identifier: GO:0001762
Parent terms: is a neutral amino acid transport; is a carboxylic acid transport; is a nitrogen compound transport
